# negative regulation of leukocyte apoptotic process

Organism: Homo sapiens
Source: Harmonizome dataset GO Biological Process Annotations 2025
Set type: biological process
Association: gene-biological process associations from curated gene annotations
Measurement: association by literature curation

Any process that stops, prevents, or reduces the frequency, rate or extent of leukocyte apoptotic process. (Gene Ontology, GO_2000107)

Genes (12):
- AXL (AXL receptor tyrosine kinase)
- CCL19 (C-C motif chemokine ligand 19)
- CCL21 (C-C motif chemokine ligand 21)
- CCR7 (C-C motif chemokine receptor 7)
- CXCL12 (C-X-C motif chemokine ligand 12)
- GAS6 (growth arrest specific 6)
- HCLS1 (hematopoietic cell-specific Lyn substrate 1)
- IRF7 (interferon regulatory factor 7)
- LILRB1 (leukocyte immunoglobulin like receptor B1)
- MERTK (MER proto-oncogene, tyrosine kinase)
- NOD2 (nucleotide binding oligomerization domain containing 2)
- SELENOS (selenoprotein S)

Link: http://amigo.geneontology.org/amigo/term/GO:2000107
